regulation of resting membrane potential
Homo sapiens, Gene Ontology annotations

Any process that modulates the establishment or extent of a resting potential, the electrical charge across the plasma membrane, with the interior of the cell negative with respect to the exterior. The resting potential is the membrane potential of a cell that is not stimulated to be depolarized or hyperpolarized.

Identifier: GO:0060075
Synonyms: regulation of resting potential
Parent terms: is a regulation of membrane potential
Aspect: biological process
Evidence codes: IDA direct assay; IEA electronic annotation; IMP mutant phenotype; ISS sequence or structural similarity; TAS traceable author statement

Genes annotated directly (11):
- KCNK9 (potassium two pore domain channel subfamily K member 9): involved in, ISS; IEA
- TREM2 (triggering receptor expressed on myeloid cells 2): involved in, IEA; ISS (occurs in microglial cell) PMID:29518356
- KCNJ2 (potassium inwardly rectifying channel subfamily J member 2): involved in, TAS PMID:20086079
- KCNK1 (potassium two pore domain channel subfamily K member 1): involved in, IMP PMID:21653227
- KCNK3 (potassium two pore domain channel subfamily K member 3): involved in, IEA
- KCNK5 (potassium two pore domain channel subfamily K member 5): acts upstream of, ISS
- NALCN (sodium leak channel, non-selective): involved in, ISS
- SERTM2 (serine rich and transmembrane domain containing 2): involved in, IEA
- CLCN2 (chloride voltage-gated channel 2): involved in, IEA
- ATP1A3 (ATPase Na+/K+ transporting subunit alpha 3): involved in, TAS (occurs in neuron) PMID:26224839
- KCNK13 (potassium two pore domain channel subfamily K member 13): involved in, ISS; IEA

Complexes and other annotated entities (1):
- Amyloid-beta protein 40/42 oligomeric complex: involved in, IDA (occurs in microglial cell) PMID:29518356
